# PAX4 (paired box 4)

Organism: Homo sapiens
Source: ChEA3 tissue library, endocrine glands
Content: genes co-expressed with the factor in samples of this tissue

Co-expressed genes (300):
UBBP5, HMBS, RP11-791G16.2, AC005086.1, AC019129.1, ABCC13, RP11-147K6.1, CA8, RP11-42O15.2, CIBAR1P1, RP11-428F18.2, RP11-76H14.2, SEMG2, MTCYBP22, MEIKIN, TSPO2, CCRL2, CT45A6, ARG1, TRIM10, COPS8P2, CD46P1, RP11-47F1.1, BPGM, RP11-363H12.1,
TRBV5-1, BTNL2, RP11-700F16.2, PDCL2, GS1-542M4.3, RAD17P1, RHAG, GYPB, CR1L, EPB42, CLIC4P1, AC136612.1, FTLP15, HNRNPA1P41, HIGD1AP16, VN1R48P, GPHA2, CTC-756D1.1, AIRE, SLC25A38P1, SPTA1, AC004019.10, SMIM45, RPL12P30, DMRTB1,
NOL4, SLC17A4, SERPINI1, ICAM4, H3C4, CTD-2313D3.1, EEF1A1P27, SMIM5, ELOBP1, SDCBPP3, EFCAB8, PTGES3P3, PHOSPHO1, TMCO5B, RP11-350E12.5, KLHL34, FRG1FP, CRIP3, RPL7P24, FTH1P20, HBM, IBA57, CCDC174, RP11-347H15.5, TMCC2,
IPO8P1, GYPA, CYP1A2, RP11-64D22.1, ESX1, RP1-102E24.1, RPLP0P7, LINC03040, GPR22, RP11-270C12.3, H1-12P, LYL1, SLC22A4, SACK1E, ST6GALNAC1, GIP, ABCG2, ASAH2, RP11-364B6.2, DYDC2, TCP11L2, VWCE, AC007040.11, RSPH9, NFE2,
NPM1P39, NLRP7, CISD2, ACTG1P21, NKPD1, DPM2, RP1-99E18.2, CT47A12, ZCWPW1, GRAP2, IQCF1, RP11-1018J11.1, AL031664.1, ERICH3, AHSP, PIM1, RP11-402J6.3, ELAVL3, ERMAP, ZNF746, MLLT3, NDUFB4P11, RP11-134E15.2, HOXB5, RPL30P4,
NPM1P25, PPIAP31, OR8B5P, AC074121.4, ACSL6, ZNF23, SIRT7, GSKIP, SOX6, RP11-82H13.2, ACHE, HOXB13, RP3-507I15.1, DPCD, VCF2, CCNYL2, AC092155.1, RP11-218E15.1, ACTBP1, TNRC18P3, NPRL3, SULT1C5P, FAM182B, BHMT, NMUR1,
FECH, RP11-55K22.2, SLC8A2, USP15, GPR146, CAGE1, FAM162B, ZNF732, ZNF560, TUBBP6, RNF19A, RPL13AP25, NPFF, ERICH1, TAT, SMIM1, CCDC66, WDR46, GYPE, CCDC13, MAP2K3, AL513412.1, HBQ1, RP11-254A17.1, CTD-3092A11.1,
SLC4A1, TMIE, ARL4AP1, ZNF517, ZMYM6, ANKRD9, DYNC1LI1, H2AZP3, ACTL11P, RP11-548H18.2, USP6, TMEM200B, TCEAL6, GAB1, RPS3AP25, HERC2P9, AC074141.3, SDE2, MOSPD1, TTBK1, CNNM1, OR4A14P, MPP1, CEACAM22P, RP11-571F15.2,
RP11-466F5.6, CASP10, GABARAPL2, RPLP1P6, GATA1, CNGB1, RP13-492C18.2, RPL31P11, CCNDBP1, SEPSECS, ARL4A, MOB1B, COL19A1, OSBP2, RP3-468K18.7, KLB, SLC6A9, MIGA1, NKD2, ACSBG1, CYP4F62P, ANKRD55, F2RL2, CHURC1, PPIAL4G,
CEP250, DCUN1D1, YPEL3, GRIN2B, TMEM131L, CYP4X1, ELOA2, SORBS1, PRORY, ZNF80, RP3-454G6.2, ASB7, DMBT1L1, CDH8, STK33P1, CTC-340A15.1, CNTD1, INTS6L, RAB3IL1, MORN4, TPRXL, GID8, RP11-468E2.4, TRAPPC6B, RPS6KA6,
GPC2, OTC, MAU2, BMP2K, SLC25A37, SERPINB5, SLC7A3, USP32P2, DCAF12, ZNRD2, PPP2R2C, FAM106A, XPO7, PYY, FBXO9, NLRP8, DCK, TERF2IP, HSPB9, KSR2, CDX1, RPL5P34, E2F3P2, DNAJC28, NPIPB11,
CD300E, SVBP, CHURC1-FNTB, MED21, HECTD3, ZNF534, KRIT1, CTB-134H23.3, MFSD2B, LRRC19, FRMD1, TRIM23, TSACC, BCL2L1, ARL11, CENPS-CORT, ANKRD7, RSRC2, PKIB, ATP6V1B1, MARCHF2, TESPA1, ZNF581, FLACC1, BLVRB
